# isolated microphthalmia 7

Organism: Homo sapiens
Source: Alliance of Genome Resources disease annotations
Evidence codes: IAGP association of genotype and phenotype

An isolated microphthalmia characterized by unilateral microphthalmia that has material basis in caused by mutation in the GDF3 gene on chromosome 12p13.

Associated genes (1):
- GDF3 (growth differentiation factor 3): implicated, IAGP

Identifier: DOID:0060838
Synonyms: MCOP7
Parent terms: is a autosomal dominant disease; is a isolated microphthalmia
